Organism: Homo sapiens
Source: Gene Ontology annotations
Aspect: biological process
Evidence codes: IEA electronic annotation; ISS sequence or structural similarity

Genes annotated directly (1):
- NFIB (nuclear factor I B): involved in, ISS; IEA

GO term: principal sensory nucleus of trigeminal nerve development
The process whose specific outcome is the progression of the pontine nucleus over time, from its formation to the mature structure.
Identifier: GO:0021740
Parent terms: is a trigeminal sensory nucleus development
